Organism: Homo sapiens
Source: Harmonizome dataset DGIdb Drug Targets 2026
Set type: drug
Association: protein-drug associations by data aggregation and curation
Measurement: association by data aggregation

Genes (7):
- ATP5IF1 (ATP synthase inhibitory factor subunit 1)
- TAS2R50 (taste 2 receptor member 50)
- TAS2R8 (taste 2 receptor member 8)
- TAS2R46 (taste 2 receptor member 46)
- RELA (RELA proto-oncogene, NF-kB subunit)
- NFKB1 (nuclear factor kappa B subunit 1)
- AKT1 (AKT serine/threonine kinase 1)

Gene set: ANDROGRAPHOLIDE
A labdane diterpenoid isolated from the leaves and roots of Andrographis paniculata that exhibits anti-HIV, anti-inflammatory and antineoplastic properties. (Chemical Entities of Biological Interest Ontology, CHEBI_65408)
Link: https://dgidb.org/results?searchType=drug&searchTerms=ANDROGRAPHOLIDE
